Organism: Homo sapiens
Source: ChEA3 tissue library, adipose
Content: genes co-expressed with the factor in samples of this tissue

Co-expressed genes (300):
NOL12, ABHD16A, VPS11, STRIP1, KDM8, RP11-763B22.3, UPK1A, KCNK4, RP11-404P21.9, PFN1P3, SMURF2P1, CATSPERZ, IFITM4P, RP11-123K3.4, RAB3A, HCG22, AC144568.4, RFPL1, CALML3, RP11-104G3.2, RP4-614O4.11, CTD-2666L21.1, RP11-55J15.2, RP11-392E22.5, RP3-465N24.5,
FAM25A, GLUD1P6, ZNF705A, LY6D, PPP1R2P1, ENPP7P4, CTD-2547E10.6, CEACAM20, RP11-96L14.7, CPLX3, RP11-303G3.6, RP11-343C2.7, KRTAP5-2, MIPEPP3, SIGLEC22P, RP11-81A22.5, UGT2B17, C3orf85, ALPI, AC005779.2, ZCCHC12, SLC39A12, FAM3D, DEFB109B, MRPL35P3,
FSTL5, RP11-84A14.6, RP11-343C2.9, DPPA2P4, CYP4A26P, RPS21P4, HNRNPA1P7, DUXAP8, TMEM191B, SPINK7, FIGNL2, SRP54-AS1, RP11-425L10.1, RP11-15B24.3, DDN, GRM5, DASS-23B5.1, CLVS2, RP11-193F5.4, GPR79P, RP11-402G3.5, RP11-613H2.1, LGALS9DP, APOA4, LA16C-60H5.7,
RP11-403I13.9, UBE2L2, GCSHP3, RP11-407P15.1, TDH, AF001550.9, PFN1P4, RP11-403P17.5, ANKRD18CP, PARP4P3, PGBD4P3, RP11-382B18.5, FAM238A, RP11-77K12.5, PDE4DIPP4, RP11-403I13.4, CTD-2285G11.1, CTC-295J13.3, GLUD1P2, RP11-1223D19.1, TMEM238L, CSPG4P5, RP11-23J9.6, CEP164P1, RP1-37E16.12,
RP3-391O22.3, INHCAP, AC016582.2, RP11-672F9.1, XX-FW81066F1.2, RP11-586K12.13, CHRM1, CYP4A27P, SERTM2, CDX1, SI, SPTLC1P1, CA7, CH17-270A2.2, RAB40AL, H3P4, RP11-433C9.3, AC073464.7, ACSM5P1, FAM86FP, ANTXRLP1, RP11-795F19.5, NUPR2, ACMSD, WASHC2FP,
RP11-213G2.1, HSFY2, RP11-1223D19.2, AC004381.8, NUP210P3, CTD-2313N18.7, RP11-157L3.6, RP11-508N22.9, ENPP7P3, PFN1P6, BRINP3, EEF1DP2, PTMAP4, RPSAP41, BMS1P7, AC000095.12, SMIM2, AC092835.2, OR52H2P, CTXN2, MT1X, CTD-2207L17.1, ARSLP1, NDP, TRGV1,
ACSM4, RP11-6B6.3, CLCA4, KCNJ4, AP005242.1, FAM25BP, RP11-697N18.3, MRPL42P4, RP11-474N8.9, RPL7P42, MS4A15, FAM187B2P, DEFB109D, RP11-204M4.2, PYY2, DEFB109A, NUS1P2, NBPF5P, MT1DP, YTHDF3, RNY4P13, RP11-727A23.1, LCT, ENPP7P1, RP11-741G21.1,
RP11-74C1.2, ANKRD62P1, PCBP2, RP11-1221G12.2, RP11-145E5.5, RP11-248C1.3, MGAM2, OR6F1, KRT18P12, CCDC192, RP11-885B4.2, LYPD8, RPS10P14, AC025263.3, RP11-454P7.3, RP11-322E11.6, RP13-210D15.4, RP11-307N16.6, LINC00674, AC007389.1, RP11-605P22.1, RP5-937E21.8, RP11-848G14.2, ATE1OSP, TMEM265,
AC007272.3, RNASE7, RPL23AP1, RP11-402G3.3, RP11-119J18.1, ST3GAL1P1, GIMD1, MISFA, ALX3, COX7BP2, UGT2B7, PKD1L3, HMGN2P38, RP13-210D15.9, AC055876.1, RP11-111F5.5, AGAP13P, RP11-330M2.4, CCDC196, KHDRBS2, PPP1R2, AC007228.8, DEFB131A, CD99P1, RP11-496I2.5,
HMGN2P27, RP11-23J9.7, PTP4A1P6, ZBTB45P1, GLYCAM1, CCDC150P1, GJA9, RPL23AP53, SMIM10L2B, RP11-505K9.4, RP11-64D22.5, LRRC7, CDH9, RPL13P6, SLC25A24P1, DEFA6, ZP3RP, PRSS51, SERPINA15P, TRIM26BP, TRIM31, AC009120.3, RP11-553K23.2, OR2A4, GBGT1,
SCAMP1, RP11-401E9.3, SPDYE18, ZNF705EP, RP11-403F21.4, TPTE2P5, GPR162, ALPP, CKS1BP7, TSPEAR, UBE2Q2P6, LILRA4, SYNJ2BP-COX16, GS1-259H13.13, RP11-506K19.1, CCL27, RP11-262H14.11, CYP4F25P, RP11-157F24.1, ANKFN1, OR3A3, RPL23AP11, OR8T1P, PTCHD3P1, RP11-756A22.7,
ANOS2P, MBL3P, LAMP5, FAM91A3P, RP11-58C22.1, CFAP47, UBXN8, EVX1, LDC1P, RFPL2, RP11-113C12.4, FOXD3, RP4-533D7.3, RP11-369J21.13, RNASE3, RP3-511B24.5, PSPC1P1, CCDC175, RP11-453E17.3, MRPS31P4, RP11-392E22.9, GPR61, RPL23AP2, RP11-119D9.4, SLC17A6

Transcription factor: E2F4 (E2F transcription factor 4)
